# Neutrophils, Blood

Organism: Homo sapiens
Source: singleCellBase
Tissue: Blood

Markers, PMID 32810438 (2):
- FCGR3B (Fc gamma receptor IIIb)
- MME (membrane metalloendopeptidase)

Markers, PMID 32810439 (2):
CD101, MME

Markers, PMID 30949159 (4):
S100A8, RETN, S100A12, S100A9

Markers, PMID 32094169 (1):
- FCGR3B (Fc gamma receptor IIIb)

Markers, PMID 32810438 (3):
LCN2 CXCL8 FCGR3B

Markers, PMID 32810439 (4):
G0S2 IL1R2 IL1RN RSAD2

Markers, PMID 32978242 (2):
CAMP, IL7R

Markers, PMID 33248817 (18):
MMP9 MMP8 DYSF CLEC5A ITGAM LILRB3 MGAM CR1 C3AR1 CCR VNN1 SIGLEC5 FCER1G ADAM8 VNN2 CD58 GNS TLR8

Markers, PMID 32810438 (4):
- CD24 (CD24 molecule)
- DEFA3 (defensin alpha 3)
- DEFA4 (defensin alpha 4)
- PGLYRP1 (peptidoglycan recognition protein 1)

Markers, PMID 32810438 (5):
- CD63 (CD63 molecule)
- CD81 (CD81 molecule)
- CEACAM8 (CEA cell adhesion molecule 8)
- FUT4 (fucosyltransferase 4)
- SPN (sialophorin)

Markers, PMID 32810438 (3):
- CD101 (CD101 molecule)
- CEACAM8 (CEA cell adhesion molecule 8)
- ITGAM (integrin subunit alpha M)

Subtypes: Mature neutrophils; Activated neutrophils; Band neutrophils; Immature neutrophils; Pro-neutrophils; Pre-neutrophils
Papers: Severe COVID-19 Is Marked by a Dysregulated Myeloid Cell Compartment | Elevated Calprotectin and Abnormal Myeloid Cell Subsets Discriminate Severe from Mild COVID-19 | Single-Cell Transcriptome Analysis of CD34+ Stem Cell-Derived Myeloid Cells infected with Human Cytomegalovirus | Interferon lambda promotes immune dysregulation and tissue inflammation in TLR7-induced lupus | The myeloid type I interferon response to myocardial infarction begins in bone marrow and is regulated by Nrf2-activated macrophages
